ribonucleoside monophosphate biosynthetic process
Mus musculus, Gene Ontology annotations

The chemical reactions and pathways resulting in the formation of a ribonucleoside monophosphate, a compound consisting of a nucleobase linked to a ribose sugar esterified with phosphate on the sugar.

Identifier: GO:0009156
Synonyms: ribonucleoside monophosphate anabolism; ribonucleoside monophosphate biosynthesis; ribonucleoside monophosphate formation; ribonucleoside monophosphate synthesis
Parent terms: is a nucleoside monophosphate biosynthetic process
Child terms with annotated genes: purine ribonucleoside monophosphate biosynthetic process (23); pyrimidine ribonucleoside monophosphate biosynthetic process (11); FMN biosynthetic process (1)
Aspect: biological process
Evidence codes: IEA electronic annotation

Genes annotated directly: involved in, IEA (4):
- Prps1 (phosphoribosyl pyrophosphate synthetase 1)
- Prps1l1 (phosphoribosyl pyrophosphate synthetase 1-like 1)
- Prps1l3 (phosphoribosyl pyrophosphate synthetase 1-like 3)
- Prps2 (phosphoribosyl pyrophosphate synthetase 2)

Further genes annotated to more specific terms (34):
- Upp2 (uridine phosphorylase 2)
- Cad (carbamoyl-phosphate synthetase 2, aspartate transcarbamylase, and dihydroorotase)
- Ppat (phosphoribosyl pyrophosphate amidotransferase)
- Ampd1 (adenosine monophosphate deaminase 1)
- Dhodh (dihydroorotate dehydrogenase)
- Gmpr (guanosine monophosphate reductase)
- Hprt1 (hypoxanthine phosphoribosyltransferase 1)
- Gart (phosphoribosylglycinamide formyltransferase)
- Atic (5-aminoimidazole-4-carboxamide ribonucleotide formyltransferase/IMP cyclohydrolase)
- Ampd3 (adenosine monophosphate deaminase 3)
- Adk (adenosine kinase)
- Pfas (phosphoribosylformylglycinamidine synthase (FGAR amidotransferase))
- Cda (cytidine deaminase)
- Adss1 (adenylosuccinate synthase 1)
- Pnp (purine-nucleoside phosphorylase)
- Ampd2 (adenosine monophosphate deaminase 2)
- Rfk (riboflavin kinase)
- Upp1 (uridine phosphorylase 1)
- Aprt (adenine phosphoribosyl transferase)
- Ada (adenosine deaminase)
- Gmps (guanine monophosphate synthetase)
- Gmpr2 (guanosine monophosphate reductase 2)
- Uckl1 (uridine-cytidine kinase 1-like 1)
- Impdh2 (inosine monophosphate dehydrogenase 2)
- Impdh1 (inosine monophosphate dehydrogenase 1)
- Dck (deoxycytidine kinase)
- Nudt2 (nudix hydrolase 2)
- Uck2 (uridine-cytidine kinase 2)
- Umps (uridine monophosphate synthetase)
- Uck1 (uridine-cytidine kinase 1)
- Adss2 (adenylosuccinate synthase 2)
- Uprt (uracil phosphoribosyltransferase)
- Adsl (adenylosuccinate lyase)
- Paics (phosphoribosylaminoimidazole carboxylase, phosphoribosylaminoribosylaminoimidazole, succinocarboxamide synthetase)
